eukaryotic 48S preinitiation complex
Sus scrofa, Gene Ontology annotations

The protein-ribosome-tRNA complex that has just recognized the start codon of a capped mRNA. It is composed of the small ribosomal subunit, eukaryote initiation factors (eIF) eIF3 complex, eIF1, eIF1A, eIF2-GDP, eIF4 complex and initiatior-methionine-tRNA. Recognition of the start codon triggers downstream steps in the pathway, including eIF1 dissociation; Pi release from eIF2; and conversion to the closed, scanning-arrested conformation of the PIC.

Identifier: GO:0033290
Synonyms: eukaryotic 48S pre-initiation complex
Parent terms: is a cytosolic translation preinitiation complex
Aspect: cellular component
Evidence codes: IEA electronic annotation

Genes annotated directly: part of, IEA (14):
- EIF1 (eukaryotic translation initiation factor 1)
- EIF3A (eukaryotic translation initiation factor 3 subunit A)
- EIF3C
- EIF3D (eukaryotic translation initiation factor 3 subunit D)
- EIF3E (eukaryotic translation initiation factor 3 subunit E)
- EIF3F (eukaryotic translation initiation factor 3 subunit F)
- EIF3G (eukaryotic translation initiation factor 3 subunit G)
- EIF3H (eukaryotic translation initiation factor 3 subunit H)
- EIF3I (eukaryotic translation initiation factor 3 subunit I)
- EIF3J (eukaryotic translation initiation factor 3 subunit J)
- EIF3K (eukaryotic translation initiation factor 3 subunit K)
- EIF3L (eukaryotic translation initiation factor 3 subunit L)
- EIF3M (eukaryotic translation initiation factor 3 subunit M)
- LOC102161719 (eukaryotic translation initiation factor 3 subunit B)
